Organism: Candida albicans SC5314
Source: Candida Genome Database phenotype annotations

Genes whose perturbation gives this phenotype (7):
- RTG3 (Rtg3p): null, homozygous diploid, classical genetics, normal growth on galactose PMID:36723430
- REP1 (Rep1p): reduction of function, homozygous diploid, classical genetics, mutant protein rescues the null mutant for galactose utlization, indicating the activation domain is PMID:36723430
- HGT12 (Hgt12p): null, homozygous diploid, classical genetics PMID:17030998
- ACS1 (acetate--CoA ligase 1): null, homozygous diploid, classical genetics PMID:18689527
- ADR1 (DNA-binding transcription factor): null, homozygous diploid, classical genetics, normal utilization of fatty acids PMID:37791798
- RTG1 (Rtg1p): null, homozygous diploid, classical genetics, normal growth on galactose PMID:36723430
- CPH1 (homeodomain family transcription factor): null, homozygous diploid, classical genetics, normal growth on galactose PMID:36723430

Further genes annotated to more specific terms (4):
CAT8 NGT1 GAL4 CTF1

Phenotype: utilization of carbon source: normal
The ability to utilize the specified compound as a carbon source.
Child terms with annotated genes: utilization of carbon source: normal (ethanol) (3); utilization of carbon source: normal (acetic acid) (2); utilization of carbon source: normal (glycerol) (3); utilization of carbon source: normal (oleic acid) (2); utilization of carbon source: normal (extra-virgin olive oil) (2); utilization of carbon source: normal (linoleic acid) (2); utilization of carbon source: normal (polysorbate 60) (1); utilization of carbon source: normal (D-glucose) (1); utilization of carbon source: normal (galactose) (1); utilization of carbon source: normal (GlcNAc) (1)
